Organism: Mus musculus
Source: Mouse Genome Informatics, Mammalian Phenotype annotations of single-gene genotypes

Genes whose perturbation gives this phenotype (2):
- Chtop (chromatin target of PRMT1): Chtop<tm1a(EUCOMM)Wtsi>/Chtop<tm1a(EUCOMM)Wtsi>
- Pls3 (plastin 3 (T-isoform)): Pls3<em1Bult>/Pls3<em1Bult> PMID:37751738; Pls3<em1Bult>/Y PMID:37751738

Phenotype: abnormal abdominal muscle morphology
any structural anomaly of a muscle that is part of the abdomen
Identifier: MP:0013857
Parent terms: is a abnormal skeletal muscle morphology
